# ZNF513 (zinc finger protein 513)

Organism: Homo sapiens
Source: ChEA3, Enrichr query co-occurrence library
Content: the 300 genes that most often appear with the factor in gene lists submitted for enrichment analysis

Co-occurring genes (297):
HOOK2, BHLHE40, FOS, NCOA3, EGR1, PPP1R15A, GDF15, SRCAP, SH2B1, ZSWIM8, JUNB, FAM193B, TMEM259, PRXL2A, SPHK2, DNPEP, PFKFB3, MAP4K5, RABEP2, DDR2, FOSL2, JUN, ITM2C, PPP1R12C, POLR1G,
EIF2B4, SNX17, FBRS, HHAT, DDOST, H2AX, KIFC2, LFNG, DNAJC4, ZNF688, PKN1, LMNA, SOX4, CYTH2, CEBPB, TNFRSF14, EGR2, MIDN, EPRS1, ZGPAT, VSIG2, ATG4D, STMN3, TTYH3, TRIB1,
ESRRA, BCL9L, NRBP1, NFIL3, NEURL1, GPR137, GPSM1, PRNP, PPM1G, P4HTM, DBN1, ATF4, BCL6, TMEM132A, OSER1, PPDPF, FURIN, ABCA7, USF1, ACOD1, TYK2, DDIT4, PRR14, GHDC, PDLIM7,
SMAD7, ZNF768, ICAM1, RAB24, CIRBP, ACAP3, KRTCAP3, B3GNT2, AGRN, SLC1A5, SBNO2, PXDN, MLF2, LAMC1, JDP2, ABCB1, CCNL2, LRCH4, COL7A1, CDKN1A, PLXNB1, MICAL1, CCDC88B, NUCB1, SHISA5,
BRAT1, FOXO1, IP6K2, ZNF48, MXD3, ZNF512B, MAPK8IP3, EFNA2, NUDT22, IFT172, KDM6B, SEMA4A, CDC37, SNAPC4, ERRFI1, GTF3C2, PPAN, ERBB2, PLEC, SLC5A6, ARMC5, MRPL4, ATXN2L, CELSR3, FKRP,
SMPD3, CAPN10, HELZ2, RAVER1, PGAP3, VEGFB, TRPT1, KRI1, BBC3, UCKL1, ARHGEF2, WDR6, SREBF1, SMIM29, PRR7, ARID3A, MPV17, GAA, FASN, FADS3, PDPK1, FOSL1, LRIG1, BCAT2, CHD6,
ID3, TBC1D10B, PFKFB4, ZFP36L1, MACROD1, P2RY11, ULK1, GMEB2, PIM3, SPRED2, GNB2, NUPR1, SMAD3, SLC26A6, HYAL1, CCDC85B, PCNX3, FKBP2, MRTFA, RUSC1, UCN, KCNH4, IRF1, B4GALT7, SIPA1,
GC, UBA7, SPRY4, ID1, STK11, KCTD11, MAP3K8, FTH1, SLC25A28, BACH2, FNDC4, STRN4, YPEL3, ORMDL3, FAM43A, RELA, GRK6, DIPK1B, HSPB1, IRF2BPL, DVL1, LIME1, SNN, PFDN2, COLEC11,
ATF3, TINAGL1, MIB2, GRWD1, HYOU1, WSB1, KAT5, JUND, JAZF1, PMPCA, AGPAT2, ARFRP1, S100A10, PHLDB1, FADS1, CBX4, NOTCH1, RIT1, CIC, CSTB, CBX7, RHOT2, DUSP12, SBK1, GPC1,
MRPL41, CPTP, IRF7, KLHDC8B, CITED2, NAGLU, TMEM9, MARCKSL1, TRIP6, NDUFAF3, GPX4, ZNF580, ATAD3A, PRKCD, DGKD, TMEM250, STAT1, CRTC2, IRF8, PDE4A, RNF123, RHOB, SEPHS2, CEBPA, CLN3,
ZMIZ1, PPIF, SOCS1, YDJC, RPS6KA2, PLCB3, VPS9D1, SLC12A9, IRF2BP1, CEBPG, YJU2B, TAGLN, STK4, PRDM1, PFKL, AHSA2P, PSMB8, RPS6KA4, GIGYF1, FOSB, GPX1, GNPDA1, ZNF692, TXNDC11, ATRAID,
EEF1A2, GKN1, KIF21B, PRKD2, CCDC106, EFEMP2, FADS2, ZNF512, WDR81, GADD45B, PNKD, ETF1, ZFP90, GMPPB, AMT, PRXL2B, RARA, S100A11, PHGDH, MELTF, GADD45A, EPS8L1
